Organism: Homo sapiens
Source: Gene Ontology annotations
Aspect: molecular function
Evidence codes: EXP inferred from experiment; IBA biological aspect of ancestor; IDA direct assay; IEA electronic annotation; ISS sequence or structural similarity; TAS traceable author statement

Genes annotated directly (7):
- SELENOF (selenoprotein F): enables, IEA
- PRDX4 (peroxiredoxin 4): enables, TAS PMID:9388242; IBA
- PRDX3 (peroxiredoxin 3): enables, IDA PMID:21850687; IBA
- PRDX1 (peroxiredoxin 1): enables, IDA PMID:18606987; IBA
- GPX5: enables, ISS
- PRDX5 (peroxiredoxin 5): enables, IDA PMID:10751410; EXP PMID:15280035; IEA; IBA
- PRDX2 (peroxiredoxin 2): enables, TAS PMID:18606987; IDA PMID:8144038; IBA

GO term: thioredoxin peroxidase activity
Catalysis of the reaction: [thioredoxin]-dithiol + H2O2 = [thioredoxin]-disulfide + H2O.
Identifier: GO:0008379
Synonyms: thiol peroxidase activity; TPx activity; TrxPx activity
Parent terms: is a thioredoxin-dependent peroxiredoxin activity
